MAPK9
Homo sapiens, Harmonizome dataset PhosphoSitePlus Substrates of Kinases

mitogen-activated protein kinase 9. The protein encoded by this gene is a member of the MAP kinase family. MAP kinases act as an integration point for multiple biochemical signals, and are involved in a wide variety of cellular processes such as proliferation, differentiation, transcription regulation and development. This kinase targets specific transcription factors, and thus mediates immediate-early gene expression in response to various cell stimuli. It is most closely related to MAPK8, both of which are involved in UV radiation induced apoptosis, thought to be related to the cytochrome c-mediated cell death pathway. This gene and MAPK8 are also known as c-Jun N-terminal kinases. This kinase blocks the ubiquitination of tumor suppressor p53, and thus it increases the stability of p53 in nonstressed cells. Studies of this gene's mouse counterpart suggest a key role in T-cell differentiation. Several alternatively spliced transcript variants encoding distinct isoforms have been reported. [provided by RefSeq, Sep 2008] (NCBI Entrez Gene Database, 5601)

Link: http://www.ncbi.nlm.nih.gov/gene/5601
Set type: kinase
Association: substrate-kinase associations from low-throughput or high-throughput phosphoproteomics data
Measurement: association by data aggregation

Genes (35):
BCL2L11 ETS2 JDP2 MAPT H2AX RXRA DCX SLC6A4 MYC CBX7 STMN1 TOB1 CDC25C RPS6KB1 BMAL1 BAZ1B RRN3 BCL2L1 STAT3 CTNNB1 NFATC4 H3-3B APP JUN NFATC3
SHC1 FOXO4 PDX1 PSEN1 MFN2 MAPK8IP1 APLP2 MAPKAPK5 ATF2 TP53
